PMC4632950 F2
Homo sapiens, Enrichr library PFOCR Pathways 2023

Study: PMC4632950
Set type: genes read from a pathway figure of a published paper
Resource: https://pfocr.wikipathways.org/

Genes (10):
BMP2, CDH1, FLNC, ILK, MTOR, MYL3, MYL6B, NCK2, PTEN, TESK1
